# CAAGUUU

Organism: Arabidopsis thaliana
Source: miEAA, miRBase Seed family mature

microRNAs (1):
ath-miR5647
